Organism: Homo sapiens
Source: Harmonizome dataset DrugBank Drug Targets
Set type: drug
Association: protein-drug associations by manual literature curation
Measurement: association by literature curation

Genes (16):
ADRA1A, ADRA1B, ADRA1D, ADRA2A, ADRA2B, CYP1A2, DRD1, DRD2, DRD5, HTR1A, HTR1B, HTR1D, HTR1F, HTR2A, HTR2C, SLC6A2

Gene set: Ergotamine
A peptide ergot alkaloid that is dihydroergotamine in which a double bond replaces the single bond between positions 9 and 10. (Chemical Entities of Biological Interest Ontology, CHEBI_64318)
Link: http://www.drugbank.ca/drugs/DB00696
